CASK
Homo sapiens, Harmonizome dataset KEA Substrates of Kinases

calcium/calmodulin-dependent serine protein kinase (MAGUK family). This gene encodes a calcium/calmodulin-dependent serine protein kinase. The encoded protein is a MAGUK (membrane-associated guanylate kinase) protein family member. These proteins are scaffold proteins and the encoded protein is located at synapses in the brain. Mutations in this gene are associated with FG syndrome 4, mental retardation and microcephaly with pontine and cerebellar hypoplasia, and a form of X-linked mental retardation. Multiple transcript variants encoding different isoforms have been found for this gene.[provided by RefSeq, Mar 2010] (NCBI Entrez Gene Database, 8573)

Link: http://www.ncbi.nlm.nih.gov/gene/8573
Set type: kinase
Association: substrate-kinase associations from low-throughput or high-throughput phosphoproteomics data
Measurement: association by data aggregation

Genes (3):
CASK, EPS8, NRXN1
